microRNA set: vasculogenesis involved in coronary vascular morphogenesis (GO:0060979)
Species: Homo sapiens
Database: miEAA, GO Annotations indirect mature

microRNAs (212):
hsa-miR-558, hsa-miR-16-5p, hsa-miR-374b-3p, hsa-miR-519d-5p, hsa-miR-20b-5p, hsa-miR-520b-3p, hsa-miR-520g-3p, hsa-miR-486-3p, hsa-miR-497-5p, hsa-miR-24-3p, hsa-miR-455-3p, hsa-miR-4796-3p, hsa-miR-1277-5p, hsa-miR-218-5p, hsa-miR-1277-3p, hsa-miR-106a-5p, hsa-miR-6859-5p, hsa-miR-6840-3p, hsa-miR-449a, hsa-let-7i-5p, hsa-miR-302a-3p, hsa-miR-23b-3p, hsa-miR-4495, hsa-miR-363-3p, hsa-miR-5088-3p,
hsa-miR-6780a-3p, hsa-miR-7111-3p, hsa-miR-548ah-3p, hsa-miR-30d-5p, hsa-miR-1909-3p, hsa-miR-5700, hsa-miR-190b-5p, hsa-miR-4487, hsa-miR-658, hsa-miR-802, hsa-miR-202-3p, hsa-miR-6086, hsa-miR-8063, hsa-miR-410-3p, hsa-miR-190a-5p, hsa-miR-302c-3p, hsa-miR-3160-3p, hsa-miR-548ao-5p, hsa-miR-6838-5p, hsa-miR-4753-3p, hsa-miR-30e-5p, hsa-miR-126-5p, hsa-miR-4524b-5p, hsa-miR-548x-3p, hsa-miR-4793-5p,
hsa-miR-520e-3p, hsa-miR-5011-5p, hsa-miR-4720-3p, hsa-miR-126-3p, hsa-miR-20a-5p, hsa-miR-27a-3p, hsa-miR-10b-5p, hsa-miR-200c-3p, hsa-miR-107, hsa-miR-3117-5p, hsa-miR-548j-3p, hsa-miR-4638-3p, hsa-miR-30b-5p, hsa-miR-4662a-5p, hsa-miR-17-5p, hsa-miR-155-5p, hsa-miR-6722-3p, hsa-miR-526b-3p, hsa-miR-6516-5p, hsa-miR-935, hsa-miR-193b-3p, hsa-miR-623, hsa-miR-302e, hsa-let-7g-5p, hsa-miR-548t-5p,
hsa-miR-3690, hsa-let-7f-5p, hsa-let-7b-5p, hsa-miR-128-3p, hsa-miR-3201, hsa-miR-302d-3p, hsa-miR-4686, hsa-miR-548ae-3p, hsa-miR-1-3p, hsa-miR-503-5p, hsa-miR-296-5p, hsa-miR-3681-3p, hsa-miR-15b-5p, hsa-let-7e-5p, hsa-miR-4696, hsa-miR-335-3p, hsa-miR-186-5p, hsa-miR-377-5p, hsa-miR-6769b-3p, hsa-miR-545-3p, hsa-miR-27b-3p, hsa-miR-34c-5p, hsa-miR-132-3p, hsa-miR-6873-3p, hsa-miR-4524a-5p,
hsa-miR-34b-3p, hsa-miR-548e-5p, hsa-miR-4458, hsa-miR-5196-3p, hsa-miR-4755-5p, hsa-miR-129-5p, hsa-miR-6761-3p, hsa-miR-139-5p, hsa-miR-6834-3p, hsa-miR-34a-5p, hsa-miR-515-5p, hsa-miR-15a-5p, hsa-miR-520f-3p, hsa-miR-196a-5p, hsa-miR-520d-3p, hsa-miR-101-3p, hsa-miR-670-3p, hsa-miR-31-3p, hsa-miR-136-3p, hsa-miR-3916, hsa-miR-548aq-3p, hsa-miR-369-5p, hsa-miR-6805-5p, hsa-miR-330-3p, hsa-let-7a-5p,
hsa-miR-3183, hsa-miR-425-5p, hsa-miR-382-3p, hsa-miR-98-5p, hsa-miR-326, hsa-miR-103a-3p, hsa-miR-146a-5p, hsa-miR-373-3p, hsa-miR-6499-3p, hsa-miR-138-1-3p, hsa-miR-548am-3p, hsa-miR-30a-5p, hsa-miR-302b-3p, hsa-miR-589-3p, hsa-miR-140-5p, hsa-miR-194-5p, hsa-miR-190a-3p, hsa-miR-375-3p, hsa-miR-5585-5p, hsa-miR-93-5p, hsa-miR-30a-3p, hsa-miR-4804-3p, hsa-miR-21-5p, hsa-miR-1238-3p, hsa-miR-6715a-3p,
hsa-miR-520c-3p, hsa-miR-520h, hsa-miR-411-3p, hsa-miR-1207-5p, hsa-miR-8085, hsa-miR-6721-5p, hsa-miR-541-5p, hsa-miR-548aj-3p, hsa-miR-25-5p, hsa-miR-211-5p, hsa-miR-519d-3p, hsa-miR-627-3p, hsa-miR-5695, hsa-miR-204-5p, hsa-miR-4310, hsa-miR-9-5p, hsa-miR-30c-5p, hsa-miR-335-5p, hsa-miR-665, hsa-miR-4768-3p, hsa-miR-7-1-3p, hsa-miR-602, hsa-miR-379-3p, hsa-miR-372-3p, hsa-let-7c-5p,
hsa-miR-4500, hsa-miR-216a-3p, hsa-miR-548ax, hsa-miR-7110-3p, hsa-let-7d-5p, hsa-miR-6881-3p, hsa-miR-4668-3p, hsa-miR-181a-5p, hsa-miR-200b-3p, hsa-miR-7-2-3p, hsa-miR-3175, hsa-miR-4275, hsa-miR-424-5p, hsa-miR-5006-3p, hsa-miR-4722-5p, hsa-miR-144-3p, hsa-miR-582-5p, hsa-miR-646, hsa-miR-3125, hsa-miR-195-5p, hsa-miR-7157-5p, hsa-miR-4791, hsa-miR-130b-5p, hsa-miR-4723-3p, hsa-miR-548az-5p,
hsa-miR-520a-3p, hsa-miR-513a-5p, hsa-miR-4695-5p, hsa-miR-6731-5p, hsa-miR-380-3p, hsa-miR-106b-5p, hsa-miR-4763-3p, hsa-miR-451b, hsa-miR-519e-5p, hsa-miR-6817-3p, hsa-miR-196b-5p, hsa-miR-31-5p
